# oocyte growth

Organism: Danio rerio
Source: Gene Ontology annotations
Aspect: biological process
Evidence codes: IMP mutant phenotype; ISS sequence or structural similarity

The developmental growth process in which an oocyte irreversibly increases in size over time by accretion and biosynthetic production of matter similar to that already present.

Genes annotated directly (2):
- dcaf13 (ddb1 and cul4 associated factor 13): involved in, ISS
- nanos3 (nanos homolog 3): acts upstream of or within, IMP PMID:17418113

Identifier: GO:0001555
Parent terms: is a developmental process involved in reproduction; is a developmental cell growth; part of oocyte development
